Organism: Homo sapiens
Source: miEAA, NPInter mature

microRNAs (1):
hsa-miR-106a-3p

microRNA set: RP11-1277A3.1
